ZNF346-IT1
Homo sapiens, Enrichr library lncHUB lncRNA Co-Expression

Set type: genes whose expression correlates most with the named gene across public RNA-seq samples
Resource: https://amp.pharm.mssm.edu/lnchub/

Genes (100):
ABHD18, AGO3, ANKAR, ANKRD36, ANKRD36B, ANKRD61, ARID1B, ARL17A, ARL17B, ATAD2B, ATAD5, ATXN3, BAZ2B, BDP1, BTBD18, C11orf65, C6orf163, CARF, CATSPER2, CCDC200, CD160, CHD9, DDX17, EBLN2, FAM186B,
GCNT7, GPATCH2L, GPR52, HELB, HELZ, HMBOX1, HNRNPH1, INO80D, KANSL1, KMT2A, KMT2C, LCOR, LRRC37A, LRRC37A2, MDM4, MPHOSPH9, MYSM1, N4BP2L2, NFAT5, NKTR, NPIPB5, NPIPB8, NPIPB9, NUTM2G, OCLM,
OGT, PHC3, PHIP, POU2F1, POU5F2, PROX2, RC3H1, RPAP2, RSKR, SHPRH, SMG1, SPATA31G1, SPDYE1, SPDYE16, SPDYE2, SPDYE21, SPDYE2B, SPDYE5, SPDYE6, SPDYE8, SPDYE9, SREK1, TAS2R13, TAS2R19, TAS2R3,
TAS2R30, TAS2R4, TAS2R46, TET2, TMPPE, TNRC6B, TSSK4, TYW5, UBN2, VPS13C, ZBTB37, ZMYM6, ZNF141, ZNF169, ZNF207, ZNF26, ZNF445, ZNF460, ZNF493, ZNF506, ZNF782, ZNF808, ZNF81, ZNF852, ZNF891
